regulation of cell adhesion (GO:0030155)
Mus musculus, miEAA, GO Annotations indirect mature

microRNAs (91):
mmu-miR-1192, mmu-miR-1197-3p, mmu-miR-1199-5p, mmu-miR-124-3p, mmu-miR-124-5p, mmu-miR-125b-1-3p, mmu-miR-1264-3p, mmu-miR-128-3p, mmu-miR-129-5p, mmu-miR-133a-3p, mmu-miR-135a-2-3p, mmu-miR-145a-5p, mmu-miR-150-5p, mmu-miR-155-5p, mmu-miR-17-5p, mmu-miR-181a-5p, mmu-miR-184-3p, mmu-miR-1843a-5p, mmu-miR-1894-3p, mmu-miR-1894-5p, mmu-miR-1903, mmu-miR-1929-5p, mmu-miR-1949, mmu-miR-1955-3p, mmu-miR-1958,
mmu-miR-19b-3p, mmu-miR-1a-3p, mmu-miR-200a-3p, mmu-miR-200b-3p, mmu-miR-202-3p, mmu-miR-202-5p, mmu-miR-207, mmu-miR-211-5p, mmu-miR-223-3p, mmu-miR-24-3p, mmu-miR-26a-5p, mmu-miR-27a-3p, mmu-miR-27b-3p, mmu-miR-28a-5p, mmu-miR-296-5p, mmu-miR-297a-5p, mmu-miR-298-5p, mmu-miR-301b-3p, mmu-miR-3071-5p, mmu-miR-324-3p, mmu-miR-329-3p, mmu-miR-338-5p, mmu-miR-343, mmu-miR-344d-3p, mmu-miR-344e-3p,
mmu-miR-3473c, mmu-miR-34a-3p, mmu-miR-34a-5p, mmu-miR-34b-5p, mmu-miR-362-3p, mmu-miR-362-5p, mmu-miR-369-3p, mmu-miR-374b-5p, mmu-miR-3963, mmu-miR-3971, mmu-miR-410-3p, mmu-miR-425-5p, mmu-miR-450b-3p, mmu-miR-466f-3p, mmu-miR-466i-3p, mmu-miR-466l-3p, mmu-miR-466m-3p, mmu-miR-466o-3p, mmu-miR-466q, mmu-miR-467f, mmu-miR-494-3p, mmu-miR-495-3p, mmu-miR-5101, mmu-miR-532-3p, mmu-miR-543-3p,
mmu-miR-574-5p, mmu-miR-582-3p, mmu-miR-653-5p, mmu-miR-654-3p, mmu-miR-669c-3p, mmu-miR-670-5p, mmu-miR-673-5p, mmu-miR-687, mmu-miR-692, mmu-miR-703, mmu-miR-708-5p, mmu-miR-712-5p, mmu-miR-758-3p, mmu-miR-759, mmu-miR-875-3p, mmu-miR-9-5p
